# protein guanylyltransferase activity

Organism: Bos taurus
Source: Gene Ontology annotations
Aspect: molecular function
Evidence codes: IBA biological aspect of ancestor; IEA electronic annotation

Catalysis of the reaction: GTP + protein = diphosphate + guanylyl-protein; mediates the addition of an guanylyl (guanosine 5'-monophosphate; GMP group) to specific residues of target proteins.

Genes annotated directly (1):
- TSLIG1 (tRNA splicing ligase complex subunit 1): contributes to, IBA | enables, IEA

Identifier: GO:0044600
Parent terms: is a guanylyltransferase activity
